Disease: combined oxidative phosphorylation deficiency 13
Species: Drosophila melanogaster
Database: Alliance of Genome Resources disease annotations
Description: A combined oxidative phosphorylation deficiency characterized by development of severe neurological impairment in the first months of life that has material basis in homozygous or compound heterozygous mutation in the PNPT1 gene on chromosome 2p16.1.
Identifier: DOID:0111467
Synonyms: COMBINED OXIDATIVE PHOSPHORYLATION DEFECT TYPE 13; COXPD13
Parent terms: is a autosomal recessive disease; is a combined oxidative phosphorylation deficiency
Evidence codes: IEA electronic annotation

Associated genes (1):
- PNPase (Polynucleotide phosphorylase): implicated via orthology, IEA based on PNPT1 (Hsa)
